Organism: Homo sapiens
Source: MSigDB 2026.2.Hs, GO biological process

Members (69):
CSNK1A1, USP18, RNF125, IFI16, AARS2, UBQLN1, PELI2, MEFV, C1QBP, TSPAN6, ITCH, FBXL2, PYDC5, AKT1, TRIM65, MARCHF5, UFD1, IRGM, ZNRF4, RNF170, RAB7B, NLRC3, ZDHHC18, MIR4691, TAX1BP1,
PLD3, CARD8, GRAMD4, OGT, TRIM11, RIOK3, TARBP2, TRIM31, TKFC, PCBP2, PYDC2, ABHD17A, NLRX1, TNFAIP3, LILRA4, SEC14L1, TREM2, LYPLAL1, PTPN22, TREX1, AURKB, PPT1, ZDHHC12, FAM120A, PRKDC,
GPATCH3, SMPDL3A, ZNFX1, F2RL1, ABHD8, ERBIN, NPLOC4, HSPA8, RNF39, DHX58, PTPRS, PPP6C, SPSB3, BANF1, PRMT5, CPTP, ENPP3, PARP1, LAMP2

Set: GOBP_NEGATIVE_REGULATION_OF_CYTOPLASMIC_PATTERN_RECOGNITION_RECEPTOR_SIGNALING_PATHWAY
negative regulation of cytoplasmic pattern recognition receptor signaling pathway
Exact source: GO:0039532
